Organism: Canis lupus familiaris
Source: miRDB v6.0
Method: targets predicted by MirTarget, scored from 50 to 100; a score above 80 is most likely real

Predicted targets, score 80 to 90 (24):
- ZNF334 (zinc finger protein 334)
- IFNAR1 (interferon alpha and beta receptor subunit 1)
- TMEM41A (transmembrane protein 41A)
- NCOA2 (nuclear receptor coactivator 2)
- MAPK1 (mitogen-activated protein kinase 1)
- CSGALNACT2 (chondroitin sulfate N-acetylgalactosaminyltransferase 2)
- SS18L2 (SS18 like 2)
- CFAP97 (cilia and flagella associated protein 97)
- SMAD9 (SMAD family member 9)
- SENP7 (SUMO specific peptidase 7)
- HDAC8 (histone deacetylase 8)
- TSPAN17 (tetraspanin 17)
- ZBTB41 (zinc finger and BTB domain containing 41)
- CBLL1 (Cbl proto-oncogene like 1)
- SMIM14 (small integral membrane protein 14)
- DNAAF19 (dynein axonemal assembly factor 19)
- AGPS (alkylglycerone phosphate synthase)
- CARF (calcium responsive transcription factor)
- ITPRID2 (ITPR interacting domain containing 2)
- PTPN4 (protein tyrosine phosphatase non-receptor type 4)
- TTLL7 (tubulin tyrosine ligase like 7)
- CMKLR1 (chemerin chemokine-like receptor 1)
- TOB2 (transducer of ERBB2, 2)
- DLAT (dihydrolipoamide S-acetyltransferase)

Predicted targets, score 90 to 100 (9):
FOXF1, TRPC1, STAG2, SCN10A, CCNG1, TSNAX, VSIG10, LAMP2, RAB9B

Transcript models since retired from RefSeq, score 80 or more (57):
- XM_014109343
- XM_005622295
- XM_543914
- XM_543131
- XM_005640411
- XM_005634227
- XM_005619425
- XM_014109221
- XM_014110785
- XM_014118899
- XM_014106411
- XM_014109223
- XM_005635430
- XM_005619233
- XM_005639424
- XM_014109225
- XM_014110121
- XM_014110788
- XM_014109224
- XM_005636346
- XM_014109344
- XM_847294
- XM_014107363
- XM_005638840
- XM_546056
- XM_014121426
- XM_014108013
- XM_005635434
- XM_014110122
- XM_014120795
- XM_014107365
- XM_014107364
- XM_014111013
- XM_014110727
- XM_005618616
- XM_014110728
- XM_005626122
- XM_014112260
- XM_542901
- XM_014110787
- XM_005635435
- XM_545352
- XM_005641781
- XM_541002
- XM_003640073
- XM_005619424
- XM_005616963
- XM_014108014
- XM_014110123
- XM_005631906
- XM_014113165
- XM_005616962
- XM_005635429
- XM_005639422
- XM_014107362
- XM_005639423
- XM_014110120

microRNA: cfa-miR-875
